Gene signatures from one study
Organism: Mus musculus
Source: MSigDB 2026.2.Mm, chemical and genetic perturbations
Publication: Plasari G et al., PMID 19752192
Datasets: GSE15871

Transforming growth factor beta (TGF-beta) and platelet-derived growth factor A (PDGFAlpha) play a central role in tissue morphogenesis and repair, but their interplay remain poorly understood. The nuclear factor I C (NFI-C) transcription factor has been implicated in TGF-beta signaling, extracellular matrix deposition, and skin appendage pathologies, but a potential role in skin morphogenesis or healing had not been assessed. To evaluate this possibility, we performed a global gene expression analysis in NFI-C(-/-) and wild-type embryonic primary murine fibroblasts. This indicated that NFI-C acts mostly to repress gene expression in response to TGF-beta1. Misregulated genes were prominently overrepresented by regulators of connective tissue inflammation and repair. In vivo skin healing revealed a faster inflammatory stage and wound closure in NFI-C(-/-) mice. Expression of PDGFA and PDGF-receptor alpha were increased in wounds of NFI-C(-/-) mice, explaining the early recruitment of macrophages and fibroblasts. Differentiation of fibroblasts to contractile myofibroblasts was also elevated, providing a rationale for faster wound closure. Taken together with the role of TGF-beta in myofibroblast differentiation, our results imply a central role of NFI-C in the interplay of the two signaling pathways and in regulation of the progression of tissue regeneration.

PLASARI_NFIC_TARGETS_BASAL_DN
Genes down-regulated in MEF cells (embryonic fibroblast) upon knockout of NFIC. Source: Table 4S: KO vs WT basal condition: Fold Change < 0.
23 genes: Ahr, AW551984, Ccl12, Ccn3, Ebf3, Enpep, Epha3, Ephb2, Fli1, Ifi204, Igfbp6, Insig1, Lss, Meox1, Mfap4, Pdgfra, Pik3ap1, Rbp1, Rpl39l, Serpinb6a, Slit2, Stard4, Uchl3

PLASARI_NFIC_TARGETS_BASAL_UP
Genes up-regulated in MEF cells (embryonic fibroblast) upon knockout of NFIC. Source: Table 4S: KO vs WT basal condition: Fold Change > 0.
31 genes: Tinagl1, Rgs5, Shroom3, Sema4f, Clca3a1, Parm1, Kcna5, Gzme, Cacna1g, Tnfrsf11b, Col2a1, H4c1, Pax1, Chodl, Ppp1r3c, Nrn1, Plscr2, Mcpt8, Tex15, Thsd4, Wnt5b, Rgs4, Acot1, Perp, Mpped2, Kcnmb4, Clu, Snca, Nnat, Foxa1, Gna14

PLASARI_TGFB1_SIGNALING_VIA_NFIC_10HR_DN
Genes down-regulated after 10 h of TGFB1 stimulation in MEF cells (embryonic fibroblast) with NFIC knockout vs wild type MEFs. Source: Table 4S: KO vs WT after 10h of TGFB1 treatment: Fold Change < 0.
33 genes: Mcf2l, Rpl39l, Slc37a2, 1810014B01Rik, Fli1, Scd1, Dock2, Foxg1, Car6, Mfap4, Acan, Ahr, Lss, Rbp1, Mafb, AI467606, Otulinl, Phip, Fam111a, Nnmt, Pdgfra, Ptpn18, Rab3il1, AW551984, Aldh1a3, Lyl1, Ccn5, Celf2, Insig1, Zfp781b, Hey1, Stc2, Nr4a2

PLASARI_TGFB1_SIGNALING_VIA_NFIC_10HR_UP
Genes up-regulated after 10 h of TGFB1 stimulation in MEF cells (embryonic fibroblast) with NFIC knockout vs wild type MEFs. Source: Table 4S: KO vs WT after 10h of TGFB1 treatment: Fold Change > 0.
59 genes: Pax1, Itga1, Il1rap, Ano1, Olr1, Xrn1, Mpzl2, Nfib, Gpm6b, F3, Myh11, Stk26, Plscr2, Tmtc4, Rgs4, Sparcl1, Enpp5, Rgs5, C1s1, Gjb4, Aif1l, Ifi44, Irag1, Serpina3g, Fgf7, Arc, Adgrg6, Perp, Epha4, Cd38, Pierce1, Vcam1, Kdm5a, Fas, Rictor, Unc5c, Slmap, Nrep, Orai2, Col2a1, Clca3a1, Cpxm1, Gvin1, Cyp2j6, Nnat, Parm1, Plekhh2, Pdk4, Il18rap, Celsr3, Nrn1, Chodl, Steap2, Plscr1, Sema3c, Csf1, Tbx3, Epha7, Pcsk5

PLASARI_TGFB1_SIGNALING_VIA_NFIC_1HR_DN
Genes down-regulated after 1 h of TGFB1 stimulation in MEF cells (embryonic fibroblast) with NFIC knockout vs wild type MEFs. Source: Table 4S: KO vs WT after 1h of TGFB1 treatment: Fold Change > 0.
113 genes: Clca3a1, Cpd, Perp, Tmtc4, Rbfox2, Golga4, Hmga2, Map1b, Ankrd11, Rgs17, Snapc3, Peg3, Tinagl1, Tnpo2, Slc12a2, Ppp1r3c, Cul5, Rcor3, Atrx, Pik3r1, Pcx, Slc27a3, Rian, Rgs4, Gnb1, Endod1, Wnt5a, St3gal5, Arglu1, Gpc3, Sox2, 6330403K07Rik, Fgfr2, Ifi44, Net1, Garin5b, Srpk2, Pax1, Kdm5a, Igf2, Zcchc24, Map3k2, Ino80d, Tpr, Ddx6, Pfn1, Malat1, Col2a1, Crebbp, Atp9a, Ctsf, Rora, Cdo1, Sesn3, Mybl1, Foxa1, Marf1, Col3a1, H4c1, Zfp428, Loxl2, Rgs5, Cacna1h, Mpped2, Slc14a1, Hnrnpl, Snx18, Dpysl4, Tspan5, Mcpt8, Mir181a-1hg, Cap1, Gpc6, Npr3, Igf2r, Msi2, Parm1, Ptk7, Rc3h2, Plekhg1, Cdkn1c, Nfia, Tpm1, Sncg, Pcsk5, Nfib, Pth1r, Selenbp1, Resf1, Cenpe, Atxn2, Cd14, Myh11, Nnat, Cbl, Luzp1, Grpr, Thoc2, Cyp39a1, Sptbn1, Akap9, Fat4, 2610005L07Rik, Rictor, Angpt4, Hsd17b11, Chodl, Sema3b, Ago2, Camk2d, Nrn1, Tubb2b, Atp1b1

PLASARI_TGFB1_SIGNALING_VIA_NFIC_1HR_UP
Genes up-regulated after 1 h of TGFB1 stimulation in MEF cells (embryonic fibroblast) with NFIC knockout vs wild type MEFs. Source: Table 4S: KO vs WT after 1h of TGFB1 treatment: Fold Change > 0.
38 genes: Ahr, AI504432, AW551984, Calcrl, Car6, Ccn3, Ccr5, Ctla2a, Ctla2b, Cyp51, Dse, Enpep, Ephb2, Evi2a, Fli1, Flt1, Foxg1, Gsdme, Idi1, Ifitm6, Il2rg, Insig1, Kcnab1, Kcnn4, Meox1, Mfap4, Mir142hg, Nr4a2, Oxct1, Pdgfra, Pdp1, Rab39b, Rbp1, Rpl39l, Soat1, Tatdn2, Tent5c, Zfhx3

PLASARI_TGFB1_TARGETS_10HR_DN
Genes down-regulated in MEF cells (embryonic fibroblast) upon stimulation with TGFB1 for 10 h. Source: Table 3S: 10h TGFB1 treated vs untreated: Fold change < 0.
259 genes: Ablim1, Acadm, Acss2, Adamts1, Adamts5, Adgrg2, Adgrg6, Adhfe1, Adm, Agtr2, Ampd3, Angpt2, Aqp1, Arhgap18, Arhgap20, Arhgap28, Arid5b, Arl6ip1, Arnt2, Arrdc3, Auts2, AW551984, Bnip3l, Bub1, C3ar1, Calhm5, Cand2, Casp12, Cavin2, Cbx6, Ccl12, Ccl9, Ccnb1, Cd24a, Cd36, Cd93, Cdc42ep2, Cdh2, Cdkn3, Celf2, Cenpk, Clip4, Cnksr3, Cpa6, Cpap, Ctnnal1, Cyp1b1, Cyp7b1, D17H6S56E-5, Dab2, Dbp, Dclk1, Ddc, Ddit4l, Dhrs3, Diras2, Dixdc1, Dtl, Dzip1, Ebf3, Ednrb, Eif2ak2, Elovl6, Epha7, Ephx1, Evi2a, Eya1, Eya4, Fat4, Fbxl7, Fgf7, Fgfr2, Fignl1, Fmnl2, Foxc1, Foxp2, G6pd2, Gamt, Gas1, Gas2, Gbp2, Glrx, Gstm2, Gulp1, Hacd4, Herc6, Hmmr, Hoxc10, Idh1, Ifit1, Ifit2, Ifit3, Igf1, Igfbp5, Iigp1, Il18, Il1rn, Il6st, Irgm2, Irs1, Itgb3bp, Kcnd2, Kitl, Klhl24, Knstrn, Lama4, Lcorl, Ldb2, Lgr4, Lifr, Lilrb4b, Lmo7, Lpar4, Lpl, Lrrcc1, Lrrn3, Lum, Malat1, Man1a, Map2, Marcks, Mastl, Mbnl3, Med12l, Meis2, Mest, Mgst1, Mki67, Mllt3, Mmp11, Mmp16, Mpped2, Mrc1, Mrgprf, Msh6, Mt1, Mterf2, Nfia, Nfib, Nfix, Nmi, Npr3, Nqo1, Nr1d2, Nuf2, Nusap1, Oasl2, Ogn, Osr1, Palmd, Parp9, Pbx1, Pcdh7, Pcdh9, Pde1a, Pde5a, Pdgfra, Pdk4, Pdlim2, Pdp1, Peg3, Per3, Phip, Pik3r1, Pik3r3, Pira1, Plcb1, Plek, Plekhg1, Plekhh2, Plpp3, Plscr2, Pmp22, Ppp1r3c, Prickle2, Prim1, Prkar2b, Prrx1, Prss35, Pten, Ptprd, Ptx3, Pwwp3b, Rab30, Rarb, Rasgrp3, Rbm39, Rcbtb2, Reps2, Rfc3, Rfc4, Rnasel, Rnd3, Rspo2, Rspo3, Rtl3, Rtp4, Runx1t1, S1pr3, Sbk1, Scara3, Scara5, Sema3a, Serhl, Serpinb1a, Serpinb6b, Serpinb9, Sesn1, Sesn3, Sh3bgrl, Sh3bp5, Shox2, Sim2, Six1, Slc12a2, Slc14a1, Slc16a4, Slc24a3, Slc40a1, Smarca2, Sord, Stat1, Stmn1, Stmn2, Svil, Syt11, Tcea3, Tceal1, Tcf7l2, Tgfbr3, Tgtp1, Thbd, Thsd7a, Tk1, Tle6, Tmem53, Tmem86a, Tmt1a, Tox, Trim2, Trim21, Trim37, Trps1, Tshz1, Tspyl3, Unc5c, Usp18, Vcam1, Vegfd, Wdr19, Zfand1, Zfhx4, Zfp28, Zfp467, Zfp521, Zfp608, Zfr, Zic1, Zwilch

PLASARI_TGFB1_TARGETS_10HR_UP
Genes up-regulated in MEF cells (embryonic fibroblast) upon stimulation with TGFB1 for 10 h. Source: Table 3S: 10h TGFB1 treated vs untreated: Fold change > 0.
197 genes: Slc20a1, Ereg, Rgs16, Enpp1, Tspan2, Ntf5, Nuak1, Cmklr1, Lrp8, Stk38l, Plekhg3, Tnfrsf12a, Gfod1, Lrrc8c, Lmo1, Ppp1r13l, Endod1, Mfsd2a, Rnf149, Olr1, Mmp9, Ier2, Wnt11, Cx3cl1, Card10, Megf10, Ube2g2, Maff, Gadd45b, Klf13, Fosl1, Nfil3, Car6, Hspa2, Pdgfa, Gch1, Mcam, Ivns1abp, Lrrfip1, Gcnt2, Wnt9a, Acta1, Mical2, Flnb, Serp1, Pthlh, Otud7a, Abcb1a, Pmaip1, Has2, Itga5, Gucy1b1, Nebl, Gfpt2, Rap1gap2, Pvr, Fxyd6, Chst11, Pmepa1, Fstl3, Sphk1, Junb, Il18r1, Hip1r, Ccn2, Hk2, Entpd7, Slc41a2, Prag1, Ttc9, Tnnt2, Fgf21, Gjb3, Aldh1a3, Ass1, Ngf, Pdgfb, Klhl29, Tnc, Il11, Pdgfc, Gatm, Arg1, Plaur, Tgfbr1, Tnfaip3, Cd40, Zfp469, Tfpi2, Hck, Ppp1r15a, Pi4k2b, Serpine1, Als2cl, Plk3, Crispld2, Garem2, Grem2, Creb3l2, Inhba, Cdyl2, Fgf18, Timp3, Nppb, Nrarp, Bmal1, Egr2, Ankrd1, Dusp6, Vegfa, Fbxo32, Myo1d, Ptk2b, Hectd2, Nfatc1, Heyl, Prg4, Prkar2a, Las1l, Hey1, Nuak2, Adam12, Slc2a1, F2rl1, Olfm2, Nes, Mgll, Elavl2, Rasl11b, Gjb2, Tnfrsf11b, Klhdc8a, Kctd11, Eln, Ip6k1, Pde4dip, Rbfox1, Unc5b, Cnn1, Tmcc3, Fjx1, Gpr84, Gper1, Flt1, Ccl20, Aldh1a2, Hbegf, Ccl17, Foxs1, Runx1, Abtb3, Fkbp5, Meox1, Galnt3, Nipal1, Snai1, Arc, Itgb3, Stmn4, Fgf2, Spata13, Dusp5, Bhlhe40, Col8a2, Papss2, Kcnk1, Rnf19b, Lif, Hmga2-ps1, Cdh6, Prkg2, Khdrbs3, Cxcr6, Htr2b, Cxcl14, Sfn, Hivep3, Foxc2, Tgfb1, Gja3, Ptgs2, Pkp1, Dusp14, Baiap2l1, Cry1, Ank, Ier3, Il6, Lpin3, Cth, Thbs4, Socs2, Sema7a, Csrnp1, Jag1, Cspg4, Siah2

PLASARI_TGFB1_TARGETS_1HR_DN
Genes down-regulated in MEF cells (embryonic fibroblast) upon stimulation with TGFB1 for 1 h. Source: Table 3S: 1h TGFB1 treated vs untreated: Fold change < 0.
6 genes: Col3a1, Ddit3, Meis2, Nfib, Ppp1r3c, Txnip

PLASARI_TGFB1_TARGETS_1HR_UP
Genes up-regulated in MEF cells (embryonic fibroblast) upon stimulation with TGFB1 for 1 h. Source: Table 3S: 1h TGFB1 treated vs untreated: Fold change > 0.
33 genes: Fgf18, Cdk5r1, Lif, Klf10, Egr3, Gadd45b, Hbegf, Id4, Rasl11b, Fbln2, Spata13, Bhlhe40, Id1, Nuak2, Ier3, Spsb1, Serpine1, Id2, Il6, Csrnp1, Gadd45g, Hes1, Ptgs2, Ier5, Smad7, Map3k14, Wnt9a, Nr4a1, Zmiz1, Slc20a1, Snai1, Egr2, Junb
